spinal cord motor neuron differentiation
Rattus norvegicus, Gene Ontology annotations

The process in which neuroepithelial cells in the ventral neural tube acquire specialized structural and/or functional features of motor neurons. Motor neurons innervate an effector (muscle or glandular) tissue and are responsible for transmission of motor impulses from the brain to the periphery. Differentiation includes the processes involved in commitment of a cell to a specific fate.

Identifier: GO:0021522
Parent terms: is a cell differentiation in spinal cord; is a central nervous system neuron differentiation; part of ventral spinal cord development
Child terms with annotated genes: spinal cord motor neuron cell fate specification (9); somatic motor neuron differentiation (8); visceral motor neuron differentiation (3); lateral motor column neuron differentiation (3)
Aspect: biological process
Evidence codes: IEP expression pattern; ISO sequence orthology

Genes annotated directly (1):
- Mdga2 (MAM domain containing glycosylphosphatidylinositol anchor 2): involved in, IEP PMID:15019943

Genes annotated directly: acts upstream of or within, ISO (33):
Abt1, Cacna1a, Cln8, Dicer1, Dync2h1, Gbx1, Gdpd5, Gigyf2, Gli2, Gli3, Ift172, Ighmbp2, Isl1, Lbx1, Lmo4, Lonrf2, Mir106a, Mir17, Mir18a, Mir19a, Mir19b1, Mir19b2, Mir20a, Mir92a1, Mir92a2,
Nfe2l1, Nkx2-2, Olig2, Olig3, Ptch1, Scyl1, Scyl3, Shh

Further genes annotated to more specific terms (11):
- Akt1 (AKT serine/threonine kinase 1)
- Arhgap36 (Rho GTPase activating protein 36)
- Hoxc10 (homeo box C10)
- Hoxd10 (homeo box D10)
- Isl2 (ISL LIM homeobox 2)
- Lhx3 (LIM homeobox 3)
- Lhx4 (LIM homeobox 4)
- Mnx1 (motor neuron and pancreas homeobox 1)
- Phox2a (paired-like homeobox 2a)
- Tbx20 (T-box transcription factor 20)
- Tctn1 (tectonic family member 1)
